# defense response to virus

Organism: Rattus norvegicus
Source: Gene Ontology annotations
Aspect: biological process
Evidence codes: IBA biological aspect of ancestor; IDA direct assay; IEA electronic annotation; IEP expression pattern; IMP mutant phenotype; ISO sequence orthology; ISS sequence or structural similarity

Reactions triggered in response to the presence of a virus that act to protect the cell or organism.

Genes annotated directly (33):
- Isg15 (ISG15 ubiquitin-like modifier): involved in, IBA; IEA; ISO
- Ifna1 (interferon, alpha 1): acts upstream of or within, ISO | involved in, IMP PMID:2737278; IEA
- Bst2 (bone marrow stromal cell antigen 2): involved in, IEA; IBA; ISO
- Ddx56 (DEAD-box helicase 56): involved in, IBA; IEA; ISO
- Ptprc (protein tyrosine phosphatase, receptor type, C): acts upstream of or within, ISO | involved in, ISS; ISO
- Aimp1 (aminoacyl tRNA synthetase complex-interacting multifunctional protein 1): involved in, IEP PMID:12633891
- Rsad2 (radical S-adenosyl methionine domain containing 2): involved in, IEA; ISS; IBA; ISO
- Apobec3 (apolipoprotein B mRNA editing enzyme catalytic subunit 3): involved in, IBA; ISO
- Ddx60 (DEXD/H-box helicase 60): acts upstream of or within, ISO | involved in, IBA
- LOC134478918 (probable ATP-dependent RNA helicase DDX60): involved in, IBA
- Tlr9 (toll-like receptor 9): acts upstream of or within, ISO | involved in, IMP PMID:17202329; IBA
- Atg7 (autophagy related 7): acts upstream of or within, ISO | involved in, ISO
- Mx2 (MX dynamin like GTPase 2): involved in, IBA; ISO
- Samhd1 (SAM and HD domain containing deoxynucleoside triphosphate triphosphohydrolase 1): acts upstream of or within, ISO | involved in, IBA; IEA; ISO
- Ifnlr1 (interferon, lambda receptor 1): acts upstream of or within, ISO | involved in, IEA; ISO
- Ifnar1 (interferon alpha and beta receptor subunit 1): acts upstream of or within, ISO | involved in, ISO
- Aicda (activation-induced cytidine deaminase): involved in, IBA
- Ifnb1 (interferon beta 1): acts upstream of or within, ISO | involved in, ISS; ISO
- Ifitm3 (interferon induced transmembrane protein 3): acts upstream of or within, ISO | involved in, IBA
- Tlr3 (toll-like receptor 3): acts upstream of or within, ISO | involved in, IEA; ISO
- Ifitm1 (interferon induced transmembrane protein 1): acts upstream of or within, ISO | involved in, IBA
- Ifnl3 (interferon, lambda 3): involved in, IEA; IBA
- Cd86 (CD86 molecule): acts upstream of or within, ISO | involved in, IEP PMID:20603637
- Zcchc3 (zinc finger CCHC-type containing 3): involved in, IBA; IEA; ISO
- Slfn9 (schlafen family member 9): involved in, IBA; ISO
- Mx1 (MX dynamin like GTPase 1): involved in, IBA
- Rnasel (ribonuclease L): involved in, IBA; IEA
- Prf1 (perforin 1): involved in, ISS; IBA; ISO
- Ifnl1 (interferon, lambda 1): involved in, IEA; IBA; ISO
- Irf3 (interferon regulatory factor 3): acts upstream of or within, ISO | involved in, IEA; ISO
- Sting1 (stimulator of interferon response cGAMP interactor 1): acts upstream of or within, ISO | involved in, ISS; IBA; IEA; ISO
- Sftpd (surfactant protein D): involved in, IDA PMID:11023831
- Apobec1 (apolipoprotein B mRNA editing enzyme catalytic subunit 1): involved in, IDA PMID:15296758

Genes annotated directly: involved in, ISO (33):
- Acod1 (aconitate decarboxylase 1)
- Oas1a (2'-5' oligoadenylate synthetase 1A)
- Skp2 (S-phase kinase associated protein 2)
- Nlrp1a (NLR family, pyrin domain containing 1A)
- Ifi27 (interferon, alpha-inducible protein 27)
- Gbp2 (guanylate binding protein 2)
- Tlr8 (toll-like receptor 8)
- Ifnar2 (interferon alpha and beta receptor subunit 2)
- Agbl4 (AGBL carboxypeptidase 4)
- Cxadr (CXADR cell adhesion molecule)
- Cnot7 (CCR4-NOT transcription complex, subunit 7)
- Nlrp9 (NLR family, pyrin domain containing 9)
- Chuk (component of inhibitor of nuclear factor kappa B kinase complex)
- Mill1 (MHC I like leukocyte 1)
- Pla2g10 (phospholipase A2, group X)
- Stat2 (signal transducer and activator of transcription 2)
- Trim41 (tripartite motif-containing 41)
- Stat1 (signal transducer and activator of transcription 1)
- Usp27x (ubiquitin specific peptidase 27, X-linked)
- Zmynd11 (zinc finger, MYND-type containing 11)
- Atg16l1 (autophagy related 16-like 1)
- Bcl2 (BCL2, apoptosis regulator)
- Ndufaf4 (NADH:ubiquinone oxidoreductase complex assembly factor 4)
- Ttc4 (tetratricopeptide repeat domain 4)
- Pmaip1 (phorbol-12-myristate-13-acetate-induced protein 1)
- Trim52 (tripartite motif-containing 52)
- Hyal2 (hyaluronidase 2)
- Cd207 (CD207 molecule)
- Stat4 (signal transducer and activator of transcription 4)
- Gbp5 (guanylate binding protein 5)
- Il6 (interleukin 6)
- Garin5a (golgi associated RAB2 interactor 5A)
- Oas3 (2'-5'-oligoadenylate synthetase 3)

Genes annotated directly: acts upstream of or within, ISO (39):
- Il12b (interleukin 12B)
- Adar (adenosine deaminase, RNA-specific)
- Tagap (T-cell activation RhoGTPase activating protein)
- Card9 (caspase recruitment domain family, member 9)
- Atg5 (autophagy related 5)
- Armc5 (armadillo repeat containing 5)
- Trex1 (three prime repair exonuclease 1)
- Abcc9 (ATP binding cassette subfamily C member 9)
- Exosc5 (exosome component 5)
- Ifng (interferon gamma)
- Rb1cc1 (RB1-inducible coiled-coil 1)
- Cd8a (CD8 subunit alpha)
- Atg14 (autophagy related 14)
- Spon2 (spondin 2)
- Dicer1 (dicer 1 ribonuclease III)
- Cd40 (CD40 molecule)
- Lyst (lysosomal trafficking regulator)
- Cxcl10 (C-X-C motif chemokine ligand 10)
- Gpam (glycerol-3-phosphate acyltransferase, mitochondrial)
- Ncr1 (natural cytotoxicity triggering receptor 1)
- Lsm14a (LSM14A mRNA processing body assembly factor)
- Kcnj8 (potassium inwardly-rectifying channel, subfamily J, member 8)
- Ticam1 (TIR domain containing adaptor molecule 1)
- Ticam2 (TIR domain containing adaptor molecule 2)
- Gpr108 (G protein-coupled receptor 108)
- Unc13d (unc-13 homolog D)
- Exosc4 (exosome component 4)
- Ifitm2 (interferon induced transmembrane protein 2)
- AABR07028902.1
- Ifngr2 (interferon gamma receptor 2)
- Smurf1 (SMAD specific E3 ubiquitin protein ligase 1)
- Il33 (interleukin 33)
- Ifngr1 (interferon gamma receptor 1)
- Cxcl9 (C-X-C motif chemokine ligand 9)
- Itgax (integrin subunit alpha X)
- Ddx41 (DEAD-box helicase 41)
- Epg5 (ectopic P-granules 5 autophagy tethering factor)
- Gpr146 (G protein-coupled receptor 146)
- Nlrp3 (NLR family, pyrin domain containing 3)

Genes annotated directly: involved in, IEA; ISO (25):
Bnip3l, Cgas, Dhx15, Fadd, G3bp1, Gbp7, Ifih1, Ifne, Irf5, Irf7, Isg20, Mlkl, Mov10, Ncbp1, Ncbp3, Nfkbiz, Oprk1, Pycard, Rab2b, Setd2, Tlr7, Trim31, Trim56, Usp29, Znfx1

Genes annotated directly: involved in, IEA (20):
Ifna16l1 Ifna1l1 Ifna2 Ifna4 Ifna4l1 Ifna4l2 Ifna5 Ifnk LOC100909643 LOC100912314 LOC100912356 LOC120103158 LOC120103159 LOC120103160 LOC120103163 LOC134487075 LOC134487076 LOC134487077 Map3k14 Rig1

Genes annotated directly: involved in, ISS; ISO (8):
- Agbl5 (AGBL carboxypeptidase 5)
- Irf1 (interferon regulatory factor 1)
- Nlrp6 (NLR family, pyrin domain containing 6)
- Oas2 (2'-5' oligoadenylate synthetase 2)
- Plscr1 (phospholipid scramblase 1)
- Pqbp1 (polyglutamine binding protein 1)
- Ripk3 (receptor-interacting serine-threonine kinase 3)
- Shfl (shiftless antiviral inhibitor of ribosomal frameshifting)

Genes annotated directly: involved in, ISS; IEA; ISO (5):
- Bnip3 (BCL2 interacting protein 3)
- F2rl1 (F2R like trypsin receptor 1)
- Myd88 (MYD88, innate immune signal transduction adaptor)
- Rnf185 (ring finger protein 185)
- Zbp1 (Z-DNA binding protein 1)

Shown not to apply (2):
- Rnase6 (ribonuclease A family member 6): involved in, ISO
- Rnase1 (ribonuclease A family member 1, pancreatic): involved in, ISO

Further genes annotated to more specific terms (85):
Trim59 Trim10 Vapb Tmem120a Akap1 Trim6 Serinc3 Trim80 Usp18 Phb1 Duox1 Trim27 Trim21 Nck1 Trim32 Zdhhc1 Trim65 Oasl2 Trim13 Otud4 Ifit3 Morc3 Pml Usp7 Eif2ak2
Rhot1 Ubl7 Trim28 Chmp3 Trim5 Phb2 Mbl2 Trim11 Hcfc2 Trim7 Trim26 Rnf135 Nmbr Trim15 Mid2 Kat2a Uap1 Oas1h Dhx35 Dhx58 Pbld1 Tnf Oas1d Ifit1 Atad3a
Trim14 Trim35 Trim62 Oas1i Marchf2 Clpb Oasl Hdac6 Senp7 Nmb Prkra Syk Smarca5 Usp20 Trim8 Ube2n Myo1f Trim25 Traf6 Traf3ip3 Zdhhc11 Rpsa Ube2w Mavs Herc6
Ifit2 Usp44 Rela Pde12 Oas1b Dus2 Dhx16 Traf3 Serinc5 Tbk1

Identifier: GO:0051607
Synonyms: antiviral response; defence response to virus; defense response to viruses
Parent terms: is a defense response; is a response to virus
Child terms with annotated genes: suppression of viral release by host (18); antiviral innate immune response (100)
